Organism: Caenorhabditis elegans
Source: WormEnrichr library GO Biological Process GeneRIF Predicted zscore
Set type: genes predicted for the term from their co-expression with genes already linked to it

Genes (200):
ace-2, acy-3, aex-3, agef-1, ajm-1, apa-2, B0198.3, B0353.1, blmp-1, C06B8.7, C09F9.2, C14B9.2, C34F6.10, C53C11.5, cbp-1, cdh-1, cdh-3, cdh-5, cfi-1, che-3, clc-8, clec-78, col-99, crb-1, cst-2,
daf-8, dapk-1, ddr-1, ddr-2, deb-1, dep-1, dgk-1, dig-1, dip-2, dlg-1, dnbp-1, dre-1, dys-1, eat-17, eat-6, eef-1A.2, egl-10, egl-19, egl-8, emb-9, enpl-1, epg-3, epg-5, epi-1, eps-8,
F07A11.4, F10G8.8, F13D2.1, F14B8.5, F21C10.7, F32B5.7, F39C12.1, F46H5.4, F55H12.3, fasn-1, fbn-1, fdgt-1, fln-2, fmil-1, frm-5.1, gbf-1, gck-4, gei-1, gei-8, gfrl-1, gldi-9, gogo-1, gon-1, grh-1, H05C05.1,
H11E01.3, hda-4, hecd-1, hgap-2, him-4, hlb-1, hpo-11, hum-4, hum-6, ifb-1, igcm-1, itx-1, jac-1, K09F5.6, kcc-2, ketn-1, klp-4, lam-1, lam-2, larp-1, let-2, let-268, let-805, lev-10, lin-14,
lin-17, lin-59, lrk-1, lrp-1, lrp-2, madd-2, magi-1, mca-3, mig-38, mig-6, mpz-1, mrp-1, myo-3, myrf-2, ncam-1, nep-2, nhr-119, nhr-41, nkb-1, nlr-1, noah-1, noah-2, nra-4, par-1, pat-2,
pat-3, pezo-1, plc-1, pld-1, plx-1, plx-2, pqn-87, pry-1, ptp-1, ptp-3, ptr-19, ptrn-1, pxn-2, R09E10.5, R148.3, rbc-1, rbc-2, rga-9, rig-1, rig-3, rpm-1, sax-7, scyl-1, sec-16A.2, sel-2,
set-16, shn-1, slo-1, sma-1, sma-9, spc-1, sptf-3, ssl-1, sup-37, syd-2, syg-1, syg-2, T04B8.5, T23F2.2, T28C6.7, tag-278, ten-1, tftc-1, tln-1, tmem-24, tsg-101, tub-2, uggt-1, unc-116, unc-16,
unc-33, unc-34, unc-44, unc-53, unc-68, unc-70, unc-73, unc-82, uso-1, vab-1, vab-10, vab-19, vgln-1, vps-50, W01C8.5, wdfy-3, wdr-62, xrn-1, Y39G10AR.11, Y64G10A.7, Y75B8A.13, Y75B8A.6, zfh-2, zfp-1, zoo-1

Gene set: glycoprotein biosynthetic process (GO:0009101)
